PARD6G (Homo sapiens): relations recorded in curated interaction databases

PARD6G interacts with AKAP9 (BioGRID) [PMID 30217970]; BRINP1 (BioGRID) [PMID 14676191]; CASK (BioGRID) [PMID 30217970]; CDC42 (BIND/IntAct/BioGRID) [PMID 8898226, 11260256, 14676191, 31871319]; CDH5 (IntAct) [PMID 17057644]; DMRTB1 (BioGRID) [PMID 30217970]; HSPA4 (BioGRID) [PMID 14676191]; KBTBD7 (BioGRID) [PMID 33961781]; KIFAP3 (BioGRID) [PMID 30217970]; LLGL1 (IntAct/BioGRID) [PMID 14676191, 24366813]; LLGL2 (IntAct/BioGRID) [PMID 14676191, 24366813, 28514442, 33961781]; MARK2 (BIND/IntAct/BioGRID) [PMID 14676191]; MARK4 (IntAct) [PMID 14676191]; NDEL1 (BioGRID) [PMID 30217970]; NR3C1 (BioGRID) [PMID 31182584]; PARD3 (BIND/IntAct/BioGRID) [PMID 12459187, 14676191, 34079125]; PARD6B (IntAct/BioGRID) [PMID 14676191, 33961781]; PKHD1 (BioGRID) [PMID 12459187, 14676191, 34079125]; PNMA2 (BioGRID) [PMID 14676191]; PNMA3 (BioGRID) [PMID 14676191]; PNMA8A (BioGRID) [PMID 14676191]; PRKCI (BIND/IntAct/BioGRID) [PMID 11260256, 14676191, 30217970, 31980649]; PRKCZ (IntAct/BioGRID) [PMID 11260256, 14676191, 17057644, 25852190, 28514442, 31980649 and 2 more]; RAC1 (IntAct/BioGRID) [PMID 11260256]; RAF1 (BioGRID) [PMID 36244648].
PARD6G interacts with RBM14 (BioGRID) [PMID 30217970]; RHOJ (IntAct/BioGRID) [PMID 28514442, 31871319, 33961781]; RNF146 (BioGRID) [PMID 27521426]; WDR83 (BioGRID) [PMID 23439680]; WWC1 (IntAct) [PMID 28514442]; YWHAE (BIND/IntAct/BioGRID) [PMID 14676191]; YWHAH (IntAct/BioGRID) [PMID 14676191]; YWHAZ (IntAct/BioGRID) [PMID 14676191, 35271311].
PARD6G is in a complex with PARD3 (IntAct) [PMID 14681455, 18005931]; PRKCI (IntAct) [PMID 14681455, 18005931]; PRKCZ (IntAct) [PMID 14681455, 18005931].